Rabies virus SAD B19: curated Gene Ontology annotations
Source: UniProt-GOA
Evidence codes: EXP inferred from experiment; IMP mutant phenotype; ISS sequence or structural similarity

host cell cytoplasm (cellular component, GO:0030430)
- L (Large structural protein): located in, ISS
- P (Phosphoprotein): located in, EXP PMID:36640307
- M (Matrix protein): located in, EXP PMID:33208464

viral membrane (cellular component, GO:0036338)
- G (Glycoprotein): located in, ISS

GTPase activity (molecular function, GO:0003924)
- L: enables, ISS

entry receptor-mediated virion attachment to host cell (biological process, GO:0098670)
- G: involved in, ISS

fusion of virus membrane with host endosome membrane (biological process, GO:0039654)
- G: involved in, ISS

negative regulation of viral transcription (biological process, GO:0032897)
- M: involved in, IMP PMID:12771432

negative stranded viral RNA replication (biological process, GO:0039689)
- L: involved in, ISS

symbiont-mediated suppression of host transcription (biological process, GO:0039653)
- P: involved in, IMP PMID:15919920
